Noonan syndrome with multiple lentigines
Homo sapiens, DISEASES (Jensen lab), knowledge channel; confidence from 1 to 5

A RASopathy that is characterized by autosomal dominant inheritance of brown skin spots called lentigines that are similar to freckles, heart defects, widely spaced eyes a sunken chest or protruding chest and short stature.

Identifier: DOID:14291
Synonyms: Capute-Rimoin-Konigsmark-Esterly-Richardson syndrome; Cardiocutaneous syndrome; cardio cutaneous syndrome; cardio-cutaneous syndromes; Cardiomyopathic Lentiginoses; Cardiomyopathic Lentiginosis
Parent terms: is a autosomal dominant disease; is a RASopathy; is a congenital heart disease; is a syndrome; is a pulmonary valve stenosis; is a Lentigo; is a Multiple Abnormalities; is a Craniofacial Abnormalities

Genes annotated directly: confidence 5, MedlinePlus (4):
- PTPN11 (protein tyrosine phosphatase non-receptor type 11)
- RAF1 (Raf-1 proto-oncogene, serine/threonine kinase)
- MAP2K1 (mitogen-activated protein kinase kinase 1)
- BRAF (B-Raf proto-oncogene, serine/threonine kinase)
